NEUROD1 (neuronal differentiation 1) (part 4 of 6)
Homo sapiens, UniBind robust binding sites

Method: ChIP-seq peaks with a well-placed motif match, within 1000 bases of a transcription start site; from most of the collection's experiments

Genes with a site, most supported first, continued:
ZNF670-ZNF695, ZNF670, ENSG00000227671, ENSG00000290683, AC104335.1, TRIM58, ENSG00000226191, ENSG00000289367, OR14I1, SH3BP5L, MIR3124, ZNF692, ZNF692-DT, LARP4B-DT, GTPBP4, AL359878.1, AL392083.1, PFKP, NET1, ENSG00000242147, GDI2, AL596094.1, FBH1, PFKFB3, PFKFB3-AS1,
LOC105376387, TAF3, SFTA1P, OPTN, CCDC3, ENSG00000289266, AL139405.1, SUV39H2, ENSG00000272853, MEIG1, NMT2, VIM, HACD1, PLXDC2, LOC124902388, MIR1915, MIR1915HG, BMI1, PIP4K2A, MSRB2, ENSG00000286924, OTUD1, AL512603.2, KIAA1217, RNA5SP306,
MASTL, YME1L1, SVIL-AS1, LOC105376473, ENSG00000274985, MTPAP, MAP3K8, ENSG00000289874, ZEB1, ZEB1-AS1, ENSG00000289412, ARHGAP12, AL158834.2, CCDC7, ENSG00000286409, ENSG00000228816, ITGB1, ITGB1-DT, CUL2, RNU6-1167P, CCNY, ENSG00000271335, ZNF33A, LOC441666, ZNF33B,
LOC105378268, HNRNPF, CXCL12, RASSF4, TMEM72-AS1, AL353801.3, ZFAND4, ENSG00000289092, BMS1P1, FRMPD2, ENSG00000279822, SGMS1, ENSG00000226200, ZWINT, LOC124902546, CISD1, BICC1, SLC16A9, ADO, EGR2, REEP3, ENSG00000270352, TET1, DDX21, KIFBP,
VPS26A, HK1, TACR2, TSPAN15, SAR1A, PPA1, EIF4EBP2, SGPL1, ENSG00000289738, AC073176.2, SLC29A3, LOC105378353, SPOCK2, DNAJB12, MICU1, NUDT13, DNAJC9, DNAJC9-AS1, ENSG00000288559, MRPS16, ENSG00000227540, PPP3CB, PPP3CB-AS1, CHCHD1, ENSG00000288823,
NDST2, ENSG00000272916, VCL, KAT6B, VDAC2, COMTD1, DLG5, ENSG00000233871, AC012560.1, ZMIZ1-AS1, ZMIZ1, ZCCHC24, ANXA11, AL603756.1, LRIT2, CCSER2, SHLD2, GLUD1, MIR4678, CFL1P1, PTEN, KLLN, MLDHR, ACTA2, AL157400.4,
KIF20B, AL157400.3, PCGF5, HHEX, CYP26A1, LGI1, CCNJ, TLL2, RNA5SP324, PIK3AP1, PGAM1, ZDHHC16, EXOSC1, MORN4, ENTPD7, AL133353.1, DNMBP, CHUK, ENSG00000227492, HIF1AN, PDZD7, KAZALD1, ENSG00000288844, BTRC, OGA,
KCNIP2-AS1, HPS6, PPRC1, NOLC1, GBF1, NFKB2, FBXL15, C10orf95, C10orf95-AS1, SLC68A1, ACTR1A, SUFU, ARL3, SFXN2, BORCS7, ENSG00000270316, AL358790.1, PCGF6, TAF5, PDCD11, ATP5MK, SH3PXD2A, SLK, ENSG00000289744, LOC102724351,
SFR1, ENSG00000287779, AL360182.2, RBM20, ENSG00000289954, RN7SKP288, PDCD4, ENSG00000203497, SHOC2, BBIP1, ZDHHC6, VTI1A, CCDC186, MIR2110, TRUB1, RNU6-1121P, GFRA1, SHTN1, AC023283.1, EMX2, AL513324.1, RAB11FIP2, CASC2, FAM204A, LINC00867,
SNORA19, GRK5, BAG3, INPP5F, SEC23IP, PLPP4, WDR11, WDR11-DT, NSMCE4A, TACC2, PLEKHA1, EEF1AKMT2, ENSG00000258539, ABRAXAS2, AL731577.2, ENSG00000289280, EDRF1, EDRF1-DT, AL158835.2, BCCIP, UROS, RNU2-42P, FANK1, C10orf143, PPP2R2D,
AL451069.2, INPP5A, ZNF511, ZNF511-PRAP1, CALY, PRAP1, MTG1, CYP2E1, BET1L, ENSG00000289568, IFITM1, IFITM3, LOC124906938, HRAS, MIR210, MIR210HG, PHRF1, GATD1, GATD1-DT, CEND1, RPLP2, CRACR2B, CD151, AP006621.1, CHID1,
MUC5B, CTSD, AC068580.1, ENSG00000250644, AC124057.1, COX6CP18, CDKN1C, RNU1-91P, ZNF195, FAM86GP, PGAP2, RHOG, STIM1, STIM1-AS1, AC090587.2, MIR4687, TRIM21, ENSG00000291144, ZNF214, NLRP14, STK33, AKIP1, NRIP3, NRIP3-DT, SNORA23,
AC132192.1, ZNF143, ZNF143-AS1, WEE1, ENSG00000254554, IRAG1, SNORD97, GALNT18, USP47, TEAD1, SPON1, COPB1, ENSG00000289116, C11orf58, SNORD14B, RPS13, PIK3C2A, KCNJ11, ABCC8, ENSG00000287898, KCNC1, SERGEF, TSG101, ENSG00000289499, UEVLD,
NAV2, ENSG00000270607, SVIP, AC006299.1, BBOX1, BDNF, KCNA4, C11orf91, CD59, CAPRIN1, LOC101929918, PDHX, APIP, ENSG00000215380, LDLRAD3, ENSG00000241228, COMMD9, HSD17B12, ENSG00000246250, AC087521.1, TP53I11, LOC100507384, AC044839.2, FREY1, PEX16,
LARGE2, CREB3L1, CHRM4, MIR3160-1, MIR3160-2, ATG13, HARBI1, ZNF408, ARHGAP1, CKAP5, LRP4-AS1, ARFGAP2, NR1H3, ACP2, FNBP4, TRIM51G, AP000781.1, SLC43A3, RTN4RL2, TIMM10, SERPING1, MIR130AHG, MIR130A, YPEL4, FAM111B,
ENSG00000289635, FAM111A, FAM111A-DT, LOC100422399, LINC02739, PATL1, CCDC86-AS1, PRPF19, ENSG00000257052, CPSF7, SDHAF2, ENSG00000256591, DAGLA, AP003064.1, ROM1, EML3, B3GAT3, INTS5, SNORA57, CSKMT, ENSG00000255432, C11orf98, UQCC3, TTC9C, ZBTB3,
TAF6L, AP001160.2, TMEM223, MIR6514, NXF1, RNU2-2, SNHG1, SNORD25, SNORD27, SNORD26, CHRM1-AS1, RTN3, ZFTA, RCOR2, COX8A, ENSG00000256100, MACROD1, STIP1, ENSG00000288852, ENSG00000289486, FKBP2, LOC114841035, PLCB3, BAD, RPS6KA4,
SF1, ENSG00000269038, EHD1, SAC3D1, MRPL49, FAU, TIGD3, ENSG00000289231, LTBP3, SNX32, MUS81, DRAP1, C11orf68, SART1, GAL3ST3, PACS1, AP006287.2, ENSG00000254855, ENSG00000289560, AP001107.5, BBS1, CCS, CCDC87, RBM4, AP001885.3,
ANKRD13D, CABP2, AP003385.3, TBX10, ACY3, CHKA, ENSG00000255236, ENSG00000250508, CCND1, PPFIA1, ENSG00000289074, NADSYN1, IL18BP, PDE2A, PDE2A-AS1, MIR4692, ARHGEF17-AS1, RELT, MRPL48, AP001372.1, POLD3, NEU3, ARRB1, RPS3, SNORD15A,
KLHL35, GDPD5, SERPINH1, AP001922.6, AP001922.2, UVRAG, ENSG00000255507, EMSY-DT, LINC02757, AP003119.3, ACER3, MYO7A, PAK1, RSF1, AAMDC, ALG8, KCTD21-AS1, USP35, KCTD21, GAB2, LINC02728, RAB30-DT, ENSG00000279900, ENSG00000269939, CCDC90B,
ENSG00000255234, DLG2, TMEM126A, CCDC83, ENSG00000279742, ENSG00000288809, HIKESHI, AP000676.5, ENSG00000255187, SLC36A4, ENSG00000279696, TAF1D, BKGD, ENSG00000284057, MRE11, ANKRD49, CWC15, KDM4D, DYNC2H1, MSANTD4, AASDHPPT, KBTBD3, C11orf65, POGLUT3, RDX,
SIK2, PPP2R1B, ALG9, CFAP68, FDXACB1, ENSG00000258529, DIXDC1, DLAT, NCAM1, TTC12, TTC12-DT, REXO2, SIK3, AP000936.1, ENSG00000279586, DSCAML1, UBE4A, ATP5MG, AP001267.1, ENSG00000285827, KMT2A, AP001267.2, ENSG00000255239, MIR4492, CENATAC,
ENSG00000255121, VPS11, LOC124902769, HMBS, NLRX1, USP2, AP001360.1, TLCD5, ARHGEF12, 7SK, TBCEL, SNORD14E, SNORD14C, SNORD14D, NRGN, ESAM, ENSG00000254943, CHEK1, ENSG00000288907, RPUSD4, SIRAL1, FOXRED1, SRPRA, RPL35AP26, DCPS,
TIRAP-AS1, KCNJ5, APLP2, IGSF9B, ACAD8, THYN1, B3GAT1-DT, AP001999.1, ENSG00000256263, IQSEC3, SLC6A12, AC005414.1, FOXM1, RHNO1, LOC124902860, TIGAR, ENSG00000272921, GALNT8, GAU1, VWF, ENSG00000255966, GAPDH, ENSG00000247853, COPS7A, AC125494.3,
ENSG00000288814, GPR162, P3H3, ENSG00000111671, RPL13P5, PTPN6, MIR141, MIR200C, EMG1, PHB2, ENSG00000290146, C1R, CLSTN3, AC018653.3, SLC2A3, FOXJ2, NECAP1, ENSG00000279865, FAM86FP, AC092745.5, ENSG00000256552, AICDA, RIMKLB, M6PR, DUSP16,
FAM234B, AC022276.1, RN7SKP134, ENSG00000255727, LDHB, ENSG00000285854, ST8SIA1, ETNK1, ETNK1-DT, SOX5, BCAT1, ENSG00000255921, LINC02909, AC087239.1, ENSG00000289928, LMNTD1, RASSF8, TM7SF3, PPFIBP1, MRPS35, ENSG00000256377, KLHL42, MANSC4, PTHLH, ERGIC2,
ENSG00000270926, DENND5B-AS1, ETFBKMT, ENSG00000233381, AMN1, AMN1-AS1, RESF1, ENSG00000255760, RNU6-494P, DNM1L, KIF21A, SLC38A2, SLC38A4-AS1, RAPGEF3, HDAC7, ZNF641, AC090115.1, RND1, AC011603.3, TUBA1C, ENSG00000258101, TROAP, C1QL4, SPATS2, KCNH3,
AC020612.4, RACGAP1, ASIC1, TFCP2, DAZAP2, NR4A1AS, AC025259.1, AC068888.2, TNS2, TNS2-AS1, MIR6757, SPRYD3, CSAD, ZNF740, RARG, LOC122455340, PFDN5, ENSG00000288663, NPFF, HOXC13, HOXC13-AS, HOXC10, ENSG00000251151, ENSG00000273049, MIR196A2,
MIR3198-2, ITGA5, TMT1B, CD63, CD63-AS1, IKZF4, PA2G4, AC034102.4, AC034102.7, ESYT1, AC034102.6, SMARCC2, AC073896.4, RNF41, STAT2, ATP5F1B, SNORD59A, RN7SL809P, PTGES3, HSD17B6, PRIM1, ACKR5, R3HDM2, R3HDM2-DT, INHBC,
KIF5A, ENSG00000287908, B4GALNT1, AGAP2, TSPAN31, MARCHF9, METTL1, EEF1AKMT3, ENSG00000257921, TSFM, ENSG00000257953, MON2, PPM1H, RXYLT1, KICS2, ENSG00000243024, XPOT, GNS, ENSG00000288591, HMGA2-AS1, CAND1, RAP1B, ENSG00000289173, YEATS4, FRS2,
RAB3IP-DT, CNOT2, PRANCR, ENSG00000258168, ZFC3H1, THAP2, FAABTP, ENSG00000236333, ATXN7L3B, AC025257.1, PHLDA1, ZDHHC17, SLC6A15, LOC100129589, KITLG, LOC105369885, GALNT4, ENSG00000270344, ENSG00000257725, LINC02404, LINC01619, ENSG00000205056, UBE2N, CRADD, RNU6-808P,
FAM149DP, AMDHD1, CCDC38, LTA4H, CDK17, AC008055.2, TMPO, TMPO-AS1, SLC25A3, IKBIP, BLTP3B, BLTP3B-DT, ACTR6, WASHC3, NUP37, PARPBP, ASCL1, HSP90B1, TTC41P, MIR3652, SLC41A2, ALDH1L2, WASHC4, C12orf75, NUAK1,
CKAP4, AC079174.1, POLR3B, TMEM263, ISCU, AC087893.2, DAO, C12orf76, GPN3, FAM216A, TCTN1, PPP1CC, BRAP, ACAD10, ENSG00000257767, AC073575.1, TRAFD1, MIR7106, SDSL, LINC00173, ENSG00000290033, HRK, FBXW8, SUDS3, LOC124903031,
ENSG00000256311, CCDC60, CIT, AC004263.1, SIRT4, RNF10, LOC128071547, POP5, C12orf43, MIR7107, KDM2B, ENSG00000256742, ENSG00000286586, PSMD9, ENSG00000256950, AC069503.4, BCL7A, MLXIP, DIABLO, ENSG00000289831, DENR, VPS37B, RILPL2, ENSG00000178882, NCOR2,
UBC, MIR5188, AACS, ENSG00000280117, AC122688.5, TMEM132B, SLC15A4, TMEM132D, MMP17, AC079031.1, ENSG00000279700, ANKLE2, ZNF84, ZNF84-DT, MPHOSPH8, MICU2, FGF9, ENSG00000289860, LINC00327, TNFRSF19, ENSG00000289332, MIPEP, PCOTH, CPAP, AMER2,
MTMR6, NUP58, AL590787.1, RNF6, AL138966.2, AL353789.1, WASF3, USP12, ENSG00000230641, ENSG00000229609, MTIF3, ENSG00000289827, LNX2, PAN3, ENSG00000261485, SLC7A1, ENSG00000225039, BRCA2, ZAR1L, N4BP2L1, ENSG00000234535, CCDC169, CCDC169-SOHLH2, SPART-AS1, SPART,
RFXAP, SUPT20H, SLC25A15, SUGT1P3, WBP4, TSC22D1-AS1, RN7SKP4, SUCLA2-AS1, ITM2B, MLNR, KPNA3, AL136301.1, SPRYD7, TRIM13, MIR3613, KCNRG, WDFY2, NEK3, CKAP2, CKAP2-DT, PCDH8, PCDH9, DACH1, KLF5, AL139230.1,
TBC1D4, COMMD6, CLN5, ENSG00000283208, SLAIN1, MIR3665, POU4F1, SPRY2, ENSG00000226683, LINC00410, ENSG00000289878, TGDS, DZIP1, ENSG00000234267, STK24, ENSG00000224418, UBAC2, UBAC2-AS1, CLYBL, TPP2, TEX30, BIVM, ERCC5, EFNB2, ABHD13,
CARS2, ING1, ANKRD10, AL442128.2, ATP11A, ENSG00000274922, MCF2L, F10-AS2, LAMP1, CCNB1IP1, PARP2, AL355075.4, RPPH1, PIP4P1, PNP, ZNF219, TMEM253, SUPT16H, LOC107984643, CHD8, SALL2, TRAV3, TRAV41, TRAJ57, TRAJ56,
TRAJ55, ABHD4, AC243965.2, HAUS4, MIR4707, AJUBA, ENSG00000258457, ENSG00000259132, C14orf93, RNF212B, HOMEZ, BCL2L2-PABPN1, PABPN1, EFS, CMTM5, ZFHX2, AP1G2-AS1, DHRS4, DHRS4-AS1, DHRS4L1, PCK2, PSME1, TM9SF1, ENSG00000288820, GMPR2,
NEDD8, NEDD8-MDP1, RABGGTA, AL096870.6, AL096870.8, NOVA1, NOVA1-DT, FOXG1, ENSG00000257126, LOC100420424, HECTD1, ENSG00000283016, ENSG00000258474, AL352984.1, RNU6-7, AL161665.2, EGLN3, EAPP, BAZ1A-AS1, BAZ1A, SRP54, ENSG00000258704, PSMA6, NFKBIA, INSM2,
RALGAPA1, AL359233.1, SEC23A, SEC23A-AS1, DORIP1, ENSG00000258633, FANCM, RPL32P29, ENSG00000258568, RPL36AL, MGAT2, AL139099.1, DNAAF2, NEMF, MAP4K5, ATL1, AL133485.3, PYGL, RTRAF, TXNDC16, GPR137C, ERO1A, STYX, FERMT2, AL352979.4,
GMFB, CGRRF1, GCH1, SOCS4, WDHD1, MAPK1IP1L, FBXO34, FBXO34-AS1, ATG14, TMEM260, ACTR10, PSMA3-AS1, ARID4A, DAAM1, RTN1, SIX1, HIF1A, HIF1A-AS3, ENSG00000186369, AL390816.2, PPP2R5E, ENSG00000261242, WDR89, LOC105370532, ZBTB25,
ZBTB1, PLEKHG3, SPTB, FNTB, MAX-AS1, PALS1, ATP6V1D, EIF2S1, PIGH, VTI1B, CCDC177, SUSD6, SRSF5, MAP3K9, MAP3K9-DT, SIPA1L1, DPF3, ZFYVE1, ENSG00000258944, RIOX1, ENSG00000258524, PTGR2, ENSG00000258653, NPC2, ISCA2,
LTBP2, EIF2B2, ENSG00000279594, MLH3, ACYP1, ENSG00000119660, JDP2, ENSG00000259319, AF111169.3, AF111169.2, AC007686.4, IRF2BPL, AC007686.3, LINC02289, CIPC, ENSG00000259164, SPTLC2, ALKBH1, SLIRP, ADCK1, SEL1L, FLRT2, FOXN3-AS1, AL137230.1, TDP1,
RPS6KA5, CCDC88C, CCDC88C-DT, TRIP11, ENSG00000258595, LYSET, MOAP1, ENSG00000259066, DDX24, IFI27L1, ENSG00000285205, SYNE3, SYNE3-AS1, GLRX5, BDKRB2, ENSG00000258691, LINC02299, LINC01550, BCL11B, CYP46A1, AL133368.2, YY1, RN7SKP92, AL163974.1, ENSG00000289049,
AL118558.3, ENSG00000289482, ANKRD9, RCOR1, EIF5, ENSG00000291313, SNORA28, PPP1R13B, PPP1R13B-DT, INF2, SIVA1, ZBTB42, VESTAR, PLD4, CDCA4, JAG2, BRF1, TEX22, MTA1, MTA1-DT, AL928654.2, IGHVIII-82, NIPA1, MKRN3, TJP1,
AC022613.2, ARHGAP11B-DT, ARHGAP11B, FAN1, SCG5, AC123768.5, FMN1, EMC7, PGBD4, EMC4, ACTC1, ZNF770, AC114546.2, LOC105370769, CDIN1, TSLIG3B, EIF2AK4, BMF, AC020658.3, CCDC9B, DISP2, ENSG00000289148, IVD, BAHD1, RAD51,
RAD51-AS1, RMDN3, C15orf62, DNAJC17, ZFYVE19, DLL4, TYRO3, ENSG00000259838, MAPKBP1, JMJD7-PLA2G4B, JMJD7, AC020659.2, EHD4, PLA2G4E-AS1, VPS39, ENSG00000261002, TMEM87A, GANC, HAUS2, LRRC57, ENSG00000285942, STARD9, MAPDA, LCMT2, TUBGCP4,
ZSCAN29, RNU6-353P, ELL3, EIF3J, EIF3J-DT, AC051619.6, AC051619.8, AC090527.3, ENSG00000222343, AC009558.2, RPL7AP62, DUT, DUT-AS1, FBN1, FBN1-DT, SECISBP2L, GALK2, MIR4716, AC022087.1, MIR4712, AP4E1, ENSG00000273674, DMXL2, SCG3, TMOD3,
MAPK6, LEO1, MAPK6-DT, AC090970.2, RPS13P8, ENSG00000259577, ARPP19, ATOSA, ENSG00000287500, PIGB, PIGBOS1, DNAAF4, DNAAF4-CCPG1, TEX9, ENSG00000260870, RPS13P7, ADAM10, ENSG00000286897, MYO1E, FAM81A, ENSG00000273721, ICE2, RORA-AS1, C2CD4A, ENSG00000259466,
RPS27L, RAB8B, AC007950.1, HERC1, AC091231.1, PLEKHO2, ENSG00000249240, MTFMT, CILP, RNU5B-1, IGDCC4, DPP8, HACD3, SLC24A1, INTS14, ENSG00000259924, DENND4A, ENSG00000289992, DIS3L, DIS3L-AS1, SMAD6, SMAD3-AS1, MAP2K5, MAP2K5-DT, RNU6-1,
FEM1B, ENSG00000260657, RPLP1, AC009269.3, PARP6, HEXA, HEXA-AS1, ENSG00000260729, LINC02259, BBS4, HIGD2B, ADPGK, ADPGK-AS1, PML, SEMA7A, AC100835.1, EDC3, CPLX3, COX5A, PTPN9, AC105020.2, FBXO22, AC027243.1, AC027243.2, SCAPER,
AC090181.2, LINGO1, AC104758.2, SKIC8, AC090607.5, ABHD17C, TLNRD1, ENSG00000277782, LOC128071545, AP3B2, SNHG21, AC105339.6, WHAMM, C15orf40, ENSG00000260608, ENSG00000288850, BTBD1, MIR4515, AC103876.1, HDGFL3, UBE2Q2P1, LINC00933, ENSG00000291028, ENSG00000254779, LOC105370947,
WDR73, SEC11A, ENSG00000291212, AKAP13, MIR7706, MED28P6, ENSG00000279945, DET1, ENSG00000173867, ISG20, MFGE8, FANCI, POLG, POLG-DT, POLGARF, TICRR, AP3S2, ARPIN, ARPIN-AP3S2, SEMA4B, TTLL13, ENSG00000261147, NGRN, ENSG00000275674, RN7SL736P,
ZNF774, IQGAP1, CRTC3, FURIN, UNC45A, RCCD1, ENSG00000258384, PRC1, ENSG00000258665, ENSG00000287950, NR2F2-AS1, MIR1469, ENSG00000259275, IGF1R, ENSG00000259424, AC015660.2, ADAMTS17, SPATA41, CHSY1, SNRPA1, SNRPA1-DT, ENSG00000289271, NPRL3, FAM234A, PGAP6,
RPL23AP5, NME4, RAB11FIP3, AL023881.1, ENSG00000277142, RAB40C, WFIKKN1, METTL26, MCRIP2, RHBDL1, WDR24, Z92544.2, Z97653.1, METRN, HAGHL, LMF1-AS1, ENSG00000260403, TSR3, GNPTG, UQCC4, AL031705.1, JPT2, MAPK8IP3, AL031710.2, MRPS34,
EME2, NUBP2, SPSB3, MSRB1, RPL3L, NDUFB10, SNORA10, SNORA64, TBL3, ENSG00000277602, GFER, SYNGR3, AC005606.1, ZNF598, TRAF7, SNHG19, PGP, DNASE1L2, AC009065.1, ECI1, RNPS1, ENSG00000260778, MIR3677, MIR4717, ABCA3,
ABCA17P, AC106820.3, NTN3, TBC1D24, ATP6V0C, ENSG00000259784, ENSG00000215154, LOC652276, SRRM2, SRRM2-AS1, ELOB, AC092117.1, FLYWCH2, ENSG00000289222, PAQR4, PKMYT1, AC004233.3, ENSG00000289281, TNFRSF12A, CLDN6, HCFC1R1, THOC6, LOC100128770, LOC124900372, ZNF213,
ZNF213-AS1, ZNF200, MEFV, ZNF263, AC004494.1, AC006111.1, AC006111.2, TRAP1, TRIDDENT, LOC105371062, SRL, GLIS2, AC012676.1, ENSG00000275515, UBALD1, NUDT16L1, DNAAF8, ANKS3, ZNF500, ROGDI, UBN1, GLYR1, ALG1, NAGPA, EEF2KMT,
USP7-AS1, USP7, ENSG00000261617, ENSG00000261647, ENSG00000285543, DEXI, CLEC16A, AC007220.2, SNN, AC010654.1, GSPT1, TNFRSF17, SNX29, NPIPB2, U95743.1, MRTFB, MIR193BHG, PARN, NOMO1, AC136443.3, MIR3179-1, NTAN1, NDE1, CEP20, ABCC1,
ENSG00000279410, ARL6IP1, ENSG00000260342, COQ7, COQ7-DT, ENSG00000260430, AC002550.1, THUMPD1, SMG1P3, ENSG00000291073, ENSG00000258186, METTL9, RRN3P1, MOSMO, AC092119.3, AC009034.1, SCNN1G, UBFD1, EARS2, NDUFAB1, RBBP6, TNRC6A, AC008731.1, ARHGAP17, ENSG00000260714,
ENSG00000262587, LCMT1P1, LINC02175, AC133552.5, KDM8, NSMCE1, NSMCE1-DT, SBK1, LOC124903670, CLN3, ENSG00000261832, PAWRP2, AC133550.2, MIR4721, SH2B1, TUFM, AC133550.3, SPNS1, ENSG00000261067, AC009133.4, ENSG00000280607, PRRT2, ENSG00000280893, TAOK2, HIRIP3,
INO80E, TLCD3B, ALDOA, AC093512.1, TBX6, CORO1A, DCTPP1, SEPHS2, ZNF747, ZNF747-DT, ENSG00000261459, ZNF764, ZNF785, AC093249.2, ZNF689, ENSG00000289491, ENSG00000260678, ENSG00000280211, ZNF629, MIR762HG, MIR4519, CTF1, ZNF646, VKORC1, ENSG00000255439,
ENSG00000280160, PRSS8, AC009088.1, PYCARD-AS1, PYCARD, ARMC5, AC026471.1, AC026471.3, RUSF1, RUSF1-DT, CLUHP3, AC074050.3, GPT2, DNAJA2, DNAJA2-DT, PHKB, ITFG1, LONP2, SIAH1, LOC124903770, SNX20, NOD2, CYLD, CYLD-AS1, MIR3181,
SALL1, LOC105371256, AKTIP, AC007496.1, ENSG00000289307, LPCAT2, GNAO1, GNAO1-DT, OGFOD1, NUDT21, NUP93, NUP93-DT, HERPUD1, AC012181.1, CX3CL1, POLR2C, CCDC102A, ENSG00000288753, USB1, ZNF319, MMP15, CFAP20, ENSG00000260927, CSNK2A2, AC009107.1,
CKLF, CKLF-CMTM1, CMTM3, AC018557.3, ENSG00000288854, CIAO2B, CES2, CES3, CES4A, ENSG00000289415, E2F4, FBXL9P, TMEM208, ENSG00000262691, TPPP3, HSD11B2, AC009061.1, ATP6V0D1, ATP6V0D1-DT, ENSG00000280214, AC027682.4, ENKD1, C16orf86, THAP11, NUTF2,
EDC4, PSMB10, SLC12A4, DPEP2, PDF, CYB5B, NFAT5, MIR1538, MTSS2, ZNF19, CHST4, TAT-AS1, DHX38, TXNL4B, PSMD7, PSMD7-DT, ZFP1, ENSG00000280152, AC009163.4, TMEM170A, ENSG00000261717, MON1B, ENSG00000278926, WWOX, LOC112268165,
MAF, GCSH, ENSG00000260643, ENSG00000284512, ENSG00000279841, CMIP, RNA5SP432, AC040169.4, KCNG4, MEAK7, ZDHHC7, KIAA0513, ENSG00000289551, AC133540.1, GINS2, ZCCHC14, ZCCHC14-DT, SLC7A5-AS1, ZC3H18, ENSG00000289151, PIEZO1, GALNS, TRAPPC2L, SLC22A31, VPS9D1,
FANCA, TCF25, MC1R, ENSG00000198211, URAHP, TLCD3A, GEMIN4, DBIL5P, TIMM22, ENSG00000235361, AC144836.1, CRK, INPP5K, PITPNA-AS1, PRPF8, AC130343.2, WDR81, RPA1, SMYD4, ENSG00000262445, AC099684.3, RTN4RL1, AC090617.3, MIR212, MIR132,
AC090617.1, TSR1, AC006435.3, AC006435.1, MNT, ENSG00000280280, PAFAH1B1, ENSG00000272911, AC027796.1, NCBP3, ZZEF1, CYB5D2, ANKFY1, RN7SL774P, SPNS2, ENSG00000229782, SMTNL2, PELP1, RPS12P29, PELP1-DT, MED11, AC091153.4, PLD2, PFN1, ZNF232,
ZNF232-AS1, AC004148.1, DHX33, ENSG00000262099, PIMREG, TXNDC17, KIAA0753, LOC122526780, RNASEK-C17orf49, BACC1, DVL2, ELP5, CTDNEP1, NEURL4, ENSG00000224647, SNORA67, MPDU1, MPDU1-AS1, SOX15, FXR2, SAT2, WRAP53, TP53, KCNAB3, ENSG00000262730,
ALOXE3, MIR6883, PER1, SNORD118, PFAS, CFAP52, STX8, AC015908.3, DNAH9, ZNF18, ENSG00000289910, MYOCD, TRIM16, ZNF286A, ENSG00000255104, AC002553.1, PIGL, CENPV, UBB, ENSG00000265401, ENSG00000239203, ENSG00000226478, MPRIP, AC104024.4, FLCN,
ENSG00000264187, NT5M, RAI1, SREBF1, FLII, AC127537.1, ENSG00000154874, ENSG00000291090, TRIM16L, ENSG00000262074, ENSG00000263934, MAPK7, AC004448.1, SPECC1, SPECC1-DT, ENSG00000233098, CCDC144NL, TMEM11, TMEM11-DT, ENSG00000266673, KSR1, NOS2, LYRM9, ENSG00000266202, POLDIP2,
VMA12, ENSG00000258924, VTN, SLC46A1, AC015917.2, PIGS, RSKR, AC005726.1, SUPT6H, SDF2, TRAF4, AC010761.2, AC010761.5, PHF12, AC024619.1, AC104564.3, ANKRD13B, SNORD63, BLMH, ENSG00000290928, ENSG00000264538, ATAD5, AC130324.3, TEFM, ENSG00000278977,
RNU6ATAC7P, AC007923.4, COPRS, SUZ12, LRRC37B, ENSG00000264300, ENSG00000264164, ENSG00000280033, ENSG00000287506, RHBDL3, C17orf75, ZNF207, MIR632, PSMD11, AC079336.1, AC079336.4, ENSG00000279781, ENSG00000279674, TLK2P1, AC022903.1, RFFL, ENSG00000267321, MMP28, TAF15, AC015849.2,
ZNHIT3, AATF, AC243571.2, DDX52, SOCS7, ARHGAP23, LOC101929494, MLLT6, AC006449.2, RNA5SP440, PCGF2, LOC100287808, PSMB3, PIP4K2B, ENSG00000266101, CACNB1, FBXL20, AC005288.1, TCAP, GSDMA, SNORD124, MIR6884, THRA, MSL1, CASC3,
WIPF2, CDC6, KRTAP4-7, KRTAP4-8, KRTAP4-9, KRTAP4-11, KRTAP9-7, KRTAP9-10P, ENSG00000108516, EIF1, RN7SL399P, JUP, P3H4, FKBP10, KLHL11, AC125257.2, CNP, ZNF385C, RAB5C, ENSG00000267261, ENSG00000267658, GHDC, CAVIN1, HSD17B1P1, CNTD1,
COA3, BECN1, MIR6781, BRCA1, NBR2, LOC124904138, LOC124904146, ENSG00000279602, MPP3, LSM12, MEIOC, ADAM11, HIGD1B, EFTUD2, DNAAF19, MIR6783, NMT1, DCAKD, PLCD3, ARHGAP27, KANSL1-AS1, ENSG00000261575, ENSG00000291018, ARL17A, MIR5089,
RPRML, ENSG00000291209, MYL4, ENSG00000228782, ENSG00000291120, AC015674.1, TBKBP1, ENSG00000263798, SNX11, GNGT2, NXPH3, AC027801.4, DLX4, DLX3, ENSG00000249406, AC021491.3, AC005921.2, LUC7L3, TOM1L1, COX11, STXBP4, MMD, SMIM36, NOG, DGKE,
C17orf67, ENSG00000279555, LOC101927557, AC015813.1, ENSG00000285930, DYNLL2, DYNLL2-DT, ENSG00000290039, RAD51C, TEX14, IGBP1C, SMG8, MIR4729, RNFT1, RNFT1-DT, LOC100996660, AC025048.7, CA4, INTS2, ENSG00000265262, AC005972.3, TACO1, CCDC47, DDX42, ICAM2,
SNORD104, SNHG25, SNORA50C, ENSG00000281311, TEX2, SMURF2, GNA13, HELZ, ENSG00000266473, AC007448.5, PSMD12, KPNA2, PRKAR1A, FAM20A, ENSG00000267203, ENSG00000200783, LOC124904115, AC011120.1, COG1, CDC42EP4, AC125421.1, RPL38, MGC16275, AC100786.2, FDXR,
OTOP3, CDR2L, ATP5PD, KCTD2, ARMC7, JPT1, MRPS7, GGA3, MIR3678, TMEM94, LLGL2, WBP2, CDK3, ZACN, ENSG00000279382, EXOC7, FOXJ1, RNF157, PRPSAP1, SPHK1, RHBDF2, SEC14L1, SEPTIN9-DT, TNRC6C, TMC6,
TK1, AFMID, BIRC5, ENSG00000267737, SOCS3, SOCS3-DT, LGALS3BP, CBX8, AC116025.2, SLC26A11, SGSH, AC120024.1, ENSG00000279273, ENSG00000290024, NPTX1, RPTOR, ENSG00000289764, ENSG00000280351, AC127496.5, AC127496.2, BAIAP2, BAIAP2-DT, AC115099.1, AC027601.3, SLC38A10,
RENO1, AC110285.2, HGS, ARL16, ENSG00000262831, MILIP, ENSG00000263585, PYCR1, ASPSCR1, LRRC45, CENPX, ENSG00000279372, GPS1, RFNG, DUS1L, HEXD, OGFOD3, CYBC1, AC132938.6, WDR45B, ENSG00000279613, AC024361.1, QTGAL, TYMS, ENSG00000176912,
AP001178.1, YES1, AP000894.4, ADCYAP1, ENSG00000265179, SMCHD1, CBX3P2, LOC124904242, MTCL1, ANKRD12, NDUFV2-AS1, TWSG1, TWSG1-DT, AP001033.3, RALBP1, PPP4R1, ENSG00000263627, APCDD1, NAPG, GNAL, CHMP1B, PTPN2, ENSG00000267239, AP005131.2, ZNF519,
AP005242.3, ENSG00000265015, ESCO1, SNRPD1, GATA6, GATA6-AS1, RBBP8, AC090912.1, MIR4741, LINC02958, TTC39C, TTC39C-AS1, KCTD1, TTR, RNA5SP453, GAREM1, NOL4, AC104985.1, AC104985.2, AC011815.2, ZSCAN30, ZNF271P, AC011815.1, INO80C, ENSG00000267140,
ENSG00000289891, TPGS2, KIAA1328, SETBP1, EPG5, LOXHD1, PIAS2, KATNAL2, HDHD2, C18orf32, AC100778.3, MIR1539, RPL17-C18orf32, RPL17, SNORD58B, MBD1, MEX3C, SNORA37, C18orf54, STARD6, LOC105372126, WDR7, TXNL1, ONECUT2, FECH,
ATP8B1-AS1, ATP8B1, PMAIP1, RNF152, RELCH, PIGN, BCL2, VPS4B, CDH7, RTTN, LOC105372180, SOCS6, CYB5A, AC090398.2, ZNF407, ZNF407-AS1, AC123786.3, NFATC1, ENSG00000286296, SLC66A2, HSBP1L1, ADNP2, PARD6G-AS1, FSTL3, ARID3A,
POLR2E, ATP5F1D, ENSG00000288704, ENSG00000279488, ENSG00000248015, DAZAP1, REEP6, PCSK4, PLK5, AC027307.1, ENSG00000279009, UQCR11, ENSG00000267059, LOC100288123, AC012615.1, AC005306.1, MKNK2, IZUMO4, MOB3A, DOT1L, MIR1227, LINC01775, ZNF555, ZNF77, TLE2,
TLE5, DOHH, MFSD12, AC005786.2, SIRT6, YJU2, ENSG00000280247, FSD1, STAP2, SH3GL1, AC011498.3, AC011498.6, PLIN4, SEMA6B, DPP9, MIR7-3HG, AC005523.2, PLIN3, KDM4B, HSD11B1L, MICOS13, LONP1, CATSPERD, PRR22, ENSG00000267157,
NRTN, RANBP3, RANBP3-DT, RFX2, ENSG00000267299, PSPN, GTF2F1, ENSG00000214347, MIR6790, MIR3940, KHSRP, SLC25A23, TNFSF9, GPR108, MIR6791, PEX11G, ZNF358, MCOLN1, STXBP2, FCER2, AC010336.3, PRR36, RNA5SP463, MAP2K7, AC010336.1,
SNAPC2, ELAVL1, ENSG00000289255, RAB11B, MARCHF2, ZNF414, OR1M1, ZNF317, ENSG00000267775, ZNF561, ZNF561-AS1, AC008759.3, ENSG00000266950, LOC124900430, SHFL, PPAN, PPAN-P2RY11, EIF3G, MIR4322, S1PR2, AC011511.3, ICAM4, ICAM5, CDC37, MIR1181,
PDE4A, ILF3-DT, MIR6793, TMED1, C19orf38, CARM1, YIPF2, TIMM29, SMARCA4, MIR6886, DOCK6, PRKCSH, ODAD3, ENSG00000289985, ZNF763, ENSG00000214189, ENSG00000290812, RPL17P47, ZNF44, ZNF442, ZNF799, ENSG00000268744, ZNF709, ENSG00000269755, ZNF791,
ZNF490, MAN2B1, WDR83, WDR83OS, ENSG00000269590, FBXW9, SNORD41, TRIR, GET3, RTBDN, GCDH, RAD23A, GADD45GIP1, ENSG00000279044, MRI1, C19orf53, AC008686.1, ZSWIM4, ENSG00000141858, SMIM46, LOC124904642, AC011509.3, DDX39A, PTGER1, ADGRE3,
ZNF333, HACL2, LOC124904643, KLF2, C19orf44, CALR3, MED26, ENSG00000141979, AC024075.3, SMIM7, ENSG00000268790, SIN3B, MYO9B, HAUS8, BABAM1, ENSG00000269307, CCDC194, MVB12A, AC010319.3, NXNL1, ENSG00000269035, SLC27A1, COLGALT1, ARRDC2, PIK3R2,
ENSG00000268173, JUND, MIR3188, GDF15, MIR3189, TMEM161A, ENSG00000064489, RFXANK, ENSG00000213999, BORCS8, NR2C2AP, ENSG00000267178, PBX4, ZNF14, ENSG00000268620, ZNF85, ENSG00000268892, BNIP3P25, ZNF738, ZNF43, ZNF675, AC092279.1, C19orf12, ENSG00000289030, CCNE1,
AC008798.2, AC005597.1, ZNF507, ENSG00000290058, CEBPG, LSM14A, GARRE1, PDCD2L, UBA2, ZNF302, SCGB2B2, ENSG00000279329, ZNF181, AC020910.5, ZNF30, ENSG00000270876, ENSG00000288942, HAMP, ENSG00000288731, ENSG00000289246, TMEM147, TMEM147-AS1, COX6B1, KMT2B, NPHS1,
ALKBH6, ENSG00000248101, LOC101927572, WDR62, THAP8, CAPNS1, LINC00665, ZFP82, ZNF566, ZNF566-AS1, ZNF567, ENSG00000225975, ZNF790, ZNF345, ENSG00000291239, ZNF585A, ZNF570, ZNF569, ZNF540, ZNF571, ZNF781, DPF1, YIF1B, AC005625.1, AC005789.1,
RYR1, ACTN4, ENSG00000267375, ENSG00000268083, AC008982.2, GMFG, SAMD4B, AC011445.2, ZFP36, SELENOV, EID2, ZNF780B, AC118344.1, PRX, SERTAD1, AC010271.2, BLVRB, SPTBN4, SNRPA, ACTMAP, TGFB1, ERF, ENSG00000268643, PAFAH1B3, PRR19,
MEGF8, ZNF575, ZNF428, ZNF283, AC006213.2, ENSG00000267191, ZNF45, ZNF223, ZNF284, ZNF224, ZNF225-AS1, ENSG00000267188, ZNF229, ZNF180, MIR4531, BCL3, NECTIN2, ZNF296, TRAPPC6A, BLOC1S3, MARK4, PPP1R13L, POLR1G, GIPR, QPCTL,
SNRPD2, FBXO46, AC074212.1, DMPK, DMWD, MYPOP, AC007193.1, CALM3, PPP5D1P, DACT3, DACT3-AS1, AC008635.1, STRN4, FKRP, AP2S1, NPAS1, TMEM160, KPTN, ENSG00000268061, TPRX1, CRX, PLA2G4C, ODAD1, TMEM143, KDELR1,
GRWD1, SACK1E, MAMSTR, HSD17B14, PLEKHA4, LHB, SNRNP70, PPFIA3, C19orf73, TEAD2, DKKL1, SLC17A7, SNORD35A, SNORD34, RPS11, SNORD35B, MIR150, COX6CP7, PRR12, RRAS, MIR5088, ADM5, AP2A1, PTOV1, PTOV1-AS1,
PNKP, IL4I1, ATF5, NUP62, KCNC3, AC008655.2, NR1H2, C19orf48P, ENSG00000267905, ZNF577, ZNF649-AS1, ZNF613, ZNF432, AC011468.5, PPP2R1A, ZNF766, ZNF480, AC010320.3, ZNF880, ZNF528, ZNF528-AS1, ZNF28, ZNF468, ZNF888, ENSG00000269646,
NDUFA3, OSCAR, LENG1, TMC4, MBOAT7, AC245884.8, RDH13, TNNT1, ENSG00000267110, DNAAF3, SYT5, HSPBP1, RPL28, MIR6805, ZNF865, ZNF581, ZNF787, ZSCAN5A, AC006116.9, ZNF542P, ZNF471, ENSG00000268205, ZNF543, ZNF548, ENSG00000269533,
ZNF419, ENSG00000268107, ZNF773, ZNF416, ZNF530, ZNF551, ENSG00000269026, ZNF776, ZNF552, ZNF814, ZNF256, ZNF329, ZBTB45, MIR6807, ENSG00000267858, AC093390.2, RPS7, LOC124907726, SOX11, ENSG00000224128, AC108025.1, AC010729.2, MIR7158, ENSG00000236172, AC093904.1,
ASAP2, ITGB1BP1, CPSF3, YWHAQ, ENSG00000240960, TAF1B, GRHL1, LOC105373422, ENSG00000289033, AC092687.2, PDIA6, SLC66A3, LOC105373429, AC012456.2, LOC105373436, LINC00276, MYCN, MYCNOS, GACAT3, AC010745.3, KCNS3, RDH14, MIR4757, TTC32, ENSG00000271991,
ENSG00000224361, ATAD2B, UBXN2A, FKBP1B, TP53I3, ENSG00000289567, HADHA, HADHB, SELENOI, ADGRF3, AGBL5-AS1, AC013403.2, KHK, CGREF1, TRIM54, ZNF513, KRTCAP3, BABAM2, RBKS, LOC100505774, SNORD53B, MEMO1, YIPF4, EIF2AK2, PRKD3-DT,
ENSG00000289545, CDC42EP3, RMDN2, ENSG00000235848, SRSF7, SLC8A1, ENSG00000288992, AC010883.3, ZFP36L2, LINC01126, THADA, DYNC2LI1, PPM1B, ENSG00000273106, ENSG00000285542, PRKCE, RPL36AP14, MSH2, FBXO11, PPP1R21, ENSG00000272663, STON1-GTF2A1L, STON1, ENSG00000289065, SPTBN1,
ENSG00000289606, MTIF2, ENSG00000202344, ENSG00000272180, FANCL, AC007250.1, PAPOLG, AC010733.2, PUS10, PEX13, SANBR, AHSA2P, XPO1, AC107081.2, VPS54, ENSG00000226756, ACTR2, ENSG00000273763, MEIS1, PPP3R1-AS1, AC017083.1, PROKR1, GFPT1, NFU1, AAK1,
GMCL1, SNRNP27, PCBP1, PCBP1-AS1, C2orf42, AC022201.2, LINC01143, VAX2, ENSG00000277764, PAIP2B, SPR, SMYD5, CCT7, FBXO41, EGR4, DUSP11, BOLA3, BOLA3-DT, MOB1A, WDR54, ENSG00000159239, WBP1, TTC31, CCDC142, AC005041.3
